positive regulation of centriole elongation
Homo sapiens, Gene Ontology annotations

Any process that activates or increases the frequency, rate or extent of centriole elongation.

Identifier: GO:1903724
Synonyms: up regulation of centriole elongation; up-regulation of centriole elongation; upregulation of centriole elongation
Parent terms: is a positive regulation of centriole replication; is a regulation of centriole elongation
Regulates: positively regulates centriole elongation
Aspect: biological process
Evidence codes: IBA biological aspect of ancestor; IMP mutant phenotype

Genes annotated directly (7):
- PPP1R35 (protein phosphatase 1 regulatory subunit 35): involved in, IMP PMID:30168418; IBA
- CEP120 (centrosomal protein 120): involved in, IMP PMID:27185865
- POC1B (POC1 centriolar protein B): involved in, IMP PMID:37934472
- CCDC15 (coiled-coil domain containing 15): involved in, IMP PMID:37934472
- CEP295 (centrosomal protein 295): involved in, IMP PMID:27185865
- CPAP (centrosome assembly and centriole elongation protein): involved in, IMP PMID:27185865
- VPS4B (vacuolar protein sorting 4 homolog B): involved in, IMP PMID:20616062
